microRNA set: monoatomic ion transmembrane transporter activity (GO:0015075)
Species: Homo sapiens
Database: miEAA, GO Annotations indirect mature

microRNAs (229):
hsa-miR-23a-3p, hsa-miR-5087, hsa-miR-3918, hsa-miR-6778-3p, hsa-miR-6508-5p, hsa-miR-936, hsa-miR-6801-5p, hsa-miR-3170, hsa-miR-1321, hsa-miR-3605-5p, hsa-miR-6731-5p, hsa-miR-6499-5p, hsa-miR-223-3p, hsa-miR-6721-5p, hsa-miR-935, hsa-miR-486-3p, hsa-miR-7843-5p, hsa-miR-1184, hsa-miR-106b-5p, hsa-miR-8067, hsa-miR-451b, hsa-miR-21-5p, hsa-miR-423-5p, hsa-miR-6860, hsa-miR-6855-5p,
hsa-miR-205-3p, hsa-miR-4439, hsa-miR-764, hsa-miR-7155-3p, hsa-miR-3678-3p, hsa-miR-612, hsa-miR-943, hsa-miR-6883-5p, hsa-miR-6130, hsa-miR-495-5p, hsa-miR-6129, hsa-miR-4666a-5p, hsa-miR-3924, hsa-miR-6785-5p, hsa-miR-6887-5p, hsa-miR-382-5p, hsa-miR-652-3p, hsa-miR-6735-5p, hsa-miR-186-3p, hsa-miR-197-3p, hsa-miR-1224-3p, hsa-miR-6516-5p, hsa-miR-149-3p, hsa-miR-4777-5p, hsa-miR-3934-5p,
hsa-miR-6868-5p, hsa-miR-20b-5p, hsa-miR-3128, hsa-miR-648, hsa-miR-202-5p, hsa-miR-6738-5p, hsa-miR-1197, hsa-miR-130a-3p, hsa-miR-7-5p, hsa-miR-2467-3p, hsa-miR-17-5p, hsa-miR-8068, hsa-miR-4720-5p, hsa-miR-4799-3p, hsa-miR-449b-5p, hsa-miR-4728-5p, hsa-miR-6774-5p, hsa-miR-625-5p, hsa-miR-518e-5p, hsa-miR-3714, hsa-miR-4748, hsa-miR-4756-5p, hsa-miR-6795-5p, hsa-miR-185-5p, hsa-miR-1265,
hsa-miR-193b-5p, hsa-miR-6888-5p, hsa-miR-6089, hsa-miR-1245a, hsa-miR-519c-3p, hsa-miR-3606-5p, hsa-miR-4739, hsa-miR-6879-5p, hsa-miR-4688, hsa-miR-342-3p, hsa-miR-5189-5p, hsa-miR-6890-5p, hsa-miR-4699-5p, hsa-miR-4736, hsa-miR-6877-3p, hsa-miR-548ap-3p, hsa-miR-138-2-3p, hsa-miR-34a-5p, hsa-miR-548t-5p, hsa-miR-548an, hsa-miR-595, hsa-miR-4650-3p, hsa-miR-519b-5p, hsa-miR-5588-5p, hsa-miR-200a-3p,
hsa-miR-206, hsa-miR-6743-5p, hsa-miR-523-5p, hsa-miR-4767, hsa-miR-519b-3p, hsa-miR-23a-5p, hsa-miR-657, hsa-miR-3117-3p, hsa-miR-6836-5p, hsa-miR-93-5p, hsa-miR-522-5p, hsa-miR-4266, hsa-miR-519d-3p, hsa-miR-6873-5p, hsa-miR-548au-3p, hsa-miR-4436b-3p, hsa-miR-4510, hsa-miR-518f-5p, hsa-miR-3529-5p, hsa-miR-4632-5p, hsa-miR-5092, hsa-miR-4256, hsa-miR-1914-3p, hsa-miR-640, hsa-miR-6501-5p,
hsa-miR-3186-3p, hsa-miR-2861, hsa-miR-4316, hsa-miR-5194, hsa-miR-3187-5p, hsa-miR-4524b-3p, hsa-miR-192-3p, hsa-miR-337-3p, hsa-miR-3136-5p, hsa-miR-6818-5p, hsa-miR-8079, hsa-miR-636, hsa-miR-23b-3p, hsa-miR-4764-5p, hsa-miR-519a-5p, hsa-miR-548aa, hsa-miR-520c-5p, hsa-miR-5088-5p, hsa-miR-4666b, hsa-miR-6894-5p, hsa-miR-526a-5p, hsa-miR-3194-5p, hsa-miR-6733-5p, hsa-miR-760, hsa-miR-3674,
hsa-miR-1298-5p, hsa-miR-518d-5p, hsa-miR-6768-3p, hsa-miR-141-5p, hsa-miR-379-5p, hsa-miR-1-5p, hsa-miR-133a-3p, hsa-miR-3175, hsa-miR-3153, hsa-miR-3136-3p, hsa-miR-6132, hsa-miR-150-5p, hsa-miR-4773, hsa-miR-6511a-5p, hsa-miR-3665, hsa-miR-519a-3p, hsa-miR-8085, hsa-miR-221-3p, hsa-miR-6841-5p, hsa-miR-4644, hsa-miR-6127, hsa-miR-1324, hsa-miR-124-3p, hsa-miR-4801, hsa-miR-921,
hsa-miR-106a-5p, hsa-miR-4433a-3p, hsa-miR-6077, hsa-miR-4512, hsa-miR-519c-5p, hsa-miR-4464, hsa-miR-3184-5p, hsa-miR-449a, hsa-miR-455-5p, hsa-miR-5580-3p, hsa-miR-193b-3p, hsa-miR-1273h-3p, hsa-miR-1285-3p, hsa-miR-505-5p, hsa-miR-107, hsa-miR-6819-3p, hsa-miR-548t-3p, hsa-miR-526b-3p, hsa-miR-6832-5p, hsa-miR-222-3p, hsa-miR-381-3p, hsa-miR-4451, hsa-miR-29b-3p, hsa-miR-1-3p, hsa-miR-627-3p,
hsa-miR-4306, hsa-miR-1207-5p, hsa-miR-6739-5p, hsa-miR-4732-5p, hsa-miR-4722-5p, hsa-miR-34c-5p, hsa-miR-548az-5p, hsa-miR-92a-3p, hsa-miR-125a-3p, hsa-miR-1277-5p, hsa-miR-6734-5p, hsa-miR-103a-3p, hsa-miR-203a-3p, hsa-miR-4763-3p, hsa-miR-651-5p, hsa-miR-4731-3p, hsa-miR-218-5p, hsa-miR-4710, hsa-miR-3925-5p, hsa-miR-6133, hsa-miR-5002-3p, hsa-miR-5008-5p, hsa-miR-20a-5p, hsa-miR-4508, hsa-miR-186-5p,
hsa-miR-8062, hsa-miR-1294, hsa-miR-1910-3p, hsa-miR-3127-5p
